negative regulation of skeletal muscle cell differentiation
Sus scrofa, Gene Ontology annotations

Any process that stops, prevents or reduces the frequency, rate or extent of skeletal muscle cell differentiation.

Identifier: GO:2001015
Parent terms: is a negative regulation of cell differentiation; is a regulation of skeletal muscle cell differentiation
Regulates: negatively regulates skeletal muscle cell differentiation
Child terms with annotated genes: negative regulation of satellite cell differentiation (4)
Aspect: biological process
Evidence codes: IEA electronic annotation

Genes annotated directly (1):
- MYOCD (myocardin): involved in, IEA

Further genes annotated to more specific terms (4):
AKIRIN1, EPHB1, MSTN, SIX4
